GO term: 3-demethoxyubiquinol 3-hydroxylase activity
Species: Canis lupus familiaris
Database: Gene Ontology annotations
Description: Catalysis of the reaction: a 6-methoxy-3-methyl-2-all-trans-polyprenyl-1,4-benzoquinol + donor-H2 + O2 = acceptor + a 3-demethylubiquinol + H2O.
Identifier: GO:0008682
Parent terms: is a monooxygenase activity; is a oxidoreductase activity, acting on paired donors, with incorporation or reduction of molecular oxygen
Aspect: molecular function
Evidence codes: IEA electronic annotation

Genes annotated directly (1):
- COQ7 (coenzyme Q7, hydroxylase): enables, IEA
